Disease: mitochondrial DNA depletion syndrome 5
Species: Mus musculus
Database: Alliance of Genome Resources disease annotations
Description: A mitochondrial DNA depletion syndrome that is characterized by infantile onset of hypotonia, progressive neurologic deterioration, a hyperkinetic-dystonic movement disorder, external ophthalmoplegia, deafness, and variable renal tubular dysfunction, and has material basis in autosomal recessive inheritance of homozygous or compound heterozygous mutation in the beta subunit of the succinate-CoA ligase gene on chromosome 13q14.
Identifier: DOID:0080124
Synonyms: mitochondrial DNA depletion syndrome 5 (encephalomyopathic with or without methylmalonic aciduria); MITOCHONDRIAL DNA DEPLETION SYNDROME, ENCEPHALOMYOPATHIC FORM WITH METHYLMALONIC ACIDURIA; mitochondrial DNA depletion syndrome, encephalomyopathic form, with methylmalonic aciduria, autosomal recessive; mitochondrial DNA depletion syndrome, encephalomyopathic form, with or without methylmalonic aciduria, autosomal recessive, SUCLA2-related; MTDPS5; SUCLA2-RELATED CONDITION
Parent terms: is a autosomal recessive disease; is a mitochondrial DNA depletion syndrome; is a mitochondrial encephalomyopathy; is a amino acid metabolic disorder
Evidence codes: IEA electronic annotation; TAS traceable author statement

Associated genes (1):
- Sucla2 (succinate-Coenzyme A ligase, ADP-forming, beta subunit): implicated, TAS (Sucla2<Gt(SAbetageo)1Bhg>) PMID:24271779 | implicated via orthology, IEA based on SUCLA2 (Hsa)
